Organism: Homo sapiens
Source: Enrichr library Rummagene transcription factors
Set type: gene sets mined from supplementary tables of open-access papers
Resource: https://rummagene.com/

Genes (40):
AJM1, AK7, AMACR, ASPM, ATP5F1E, ATP5F1EP2, CAPRIN2, CDC42EP3, CENPC, CPSF4, CRYBB3, CUTC, DBNDD2, DCHS1, DSCC1, EBP, EIF3F, EXOSC7, FAIM, FAM8A1, FOXK1, FOXL1, GCK, HAT1, IL12B,
KDM2B, KLHL36, MCOLN3, MEX3C, MKKS, OCEL1, PABPC5, SARS2, SEC31B, SERP1, TMEM39B, TRIM39, UBR1, WNT2, YTHDF2

Gene list: PMC10290283-biol-2022-0622-sm3.pdf-219-ZNF394 ZNF394
Study: PMC10290283
